# familial hypocalciuric hypercalcemia 3

Organism: Homo sapiens
Source: GenCC gene-disease validity submissions

Genes (1):
- AP2S1 (adaptor related protein complex 2 subunit sigma 1): strong (autosomal dominant, Ambry Genetics); strong (autosomal dominant, Genomics England PanelApp) PMID:23222959 PMID:24081735; strong (autosomal dominant, Labcorp Genetics (formerly Invitae)) PMID:23222959 PMID:24731014; strong (autosomal dominant, PanelApp Australia) PMID:29325022; 1 more

Identifier: MONDO:0010926
